# WDR60

Organism: Homo sapiens
Source: miEAA, miRTarBase mature

microRNAs (3):
- hsa-miR-26b-5p
- hsa-miR-331-3p
- hsa-miR-335-5p
